GO term: glutathione specific gamma-glutamylcyclotransferase activity
Species: Nakaseomyces glabratus CBS 138
Database: Gene Ontology annotations
Description: Catalysis of the reaction: glutathione = 5-oxoproline + L-cysteinylglycine.
Identifier: GO:0061928
Parent terms: is a amidine-lyase activity
Aspect: molecular function
Evidence codes: IEA electronic annotation

Genes annotated directly (1):
- CAGL0L11748g: enables, IEA
